Organism: Homo sapiens
Source: miEAA, NPInter mature

microRNAs (35):
hsa-miR-1-3p hsa-miR-1237-3p hsa-miR-125b-2-3p hsa-miR-1263 hsa-miR-1279 hsa-miR-1283 hsa-miR-130a-3p hsa-miR-155-3p hsa-miR-15b-3p hsa-miR-183-3p hsa-miR-200a-3p hsa-miR-200b-3p hsa-miR-200c-3p hsa-miR-205-3p hsa-miR-206 hsa-miR-23a-3p hsa-miR-23b-3p hsa-miR-23c hsa-miR-302b-3p hsa-miR-302d-3p hsa-miR-3120-3p hsa-miR-3182 hsa-miR-335-3p hsa-miR-375-3p hsa-miR-505-3p
hsa-miR-513a-3p hsa-miR-513b-5p hsa-miR-550a-3p hsa-miR-600 hsa-miR-613 hsa-miR-624-3p hsa-miR-634 hsa-miR-656-3p hsa-miR-876-3p hsa-miR-890

microRNA set: ZFHX4
